Organism: Gallus gallus
Source: Gene Ontology annotations
Aspect: molecular function
Evidence codes: IBA biological aspect of ancestor; IDA direct assay; IEA electronic annotation

Genes annotated directly (1):
- PGGHG: enables, IDA PMID:26682924; IEA; IBA

GO term: protein-glucosylgalactosylhydroxylysine glucosidase activity
Catalysis of the reaction: H2O + protein alpha-D-glucosyl-1,2-beta-D-galactosyl-L-hydroxylysine = protein beta-D-galactosyl-L-hydroxylysine + beta-D-glucose. The enzyme specifically hydrolyzes glucose from alpha-D-glucosyl- (1->2)-beta-D-galactosyl disaccharide units that are linked to hydroxylysine residues of collagen and collagen-like proteins.
Identifier: GO:0047402
Parent terms: is a glucosidase activity; is a catalytic activity, acting on a protein
